fibrinolysis
Mus musculus, Gene Ontology annotations

A process that solubilizes fibrin in the bloodstream of a multicellular organism, chiefly by the proteolytic action of plasmin.

Identifier: GO:0042730
Parent terms: is a negative regulation of blood coagulation
Aspect: biological process
Evidence codes: IBA biological aspect of ancestor; IEA electronic annotation; IMP mutant phenotype; ISO sequence orthology; ISS sequence or structural similarity

Genes annotated directly (10):
- Anxa2 (annexin A2): acts upstream of or within, IMP PMID:14702107
- Cpb2 (carboxypeptidase B2): involved in, IEA; IBA; ISO
- F2 (coagulation factor II): involved in, IEA; ISO
- Fga (fibrinogen alpha chain): involved in, IBA; ISO
- Fgb (fibrinogen beta chain): involved in, IEA; ISO
- Fgg (fibrinogen gamma chain): involved in, ISO
- Gp1ba (glycoprotein 1b, alpha polypeptide): involved in, IEA; ISO
- Plau (plasminogen activator, urokinase): acts upstream of or within, IMP PMID:9733098 | involved in, IBA
- Plg (plasminogen): involved in, IBA; ISO
- Tmprss6 (transmembrane serine protease 6): involved in, ISS
